protein catabolic process
Escherichia coli K-12, Gene Ontology annotations

The chemical reactions and pathways resulting in the breakdown of a protein by the destruction of the native, active configuration, with or without the hydrolysis of peptide bonds.

Identifier: GO:0030163
Synonyms: cellular protein breakdown; cellular protein catabolic process; cellular protein catabolism; cellular protein degradation; protein breakdown; protein catabolism
Parent terms: is a macromolecule catabolic process; is a protein metabolic process
Child terms with annotated genes: protein quality control for misfolded or incompletely synthesized proteins (6); glycoprotein catabolic process (1); proteasomal protein catabolic process (2); protein denaturation (2)
Aspect: biological process
Evidence codes: IBA biological aspect of ancestor; IDA direct assay; IEA electronic annotation; IMP mutant phenotype

Genes annotated directly (5):
- degQ (periplasmic serine endoprotease): involved in, IDA PMID:21685389
- ftsH (ATP-dependent zinc metalloprotease FtsH): involved in, IBA; IEA
- hslV (peptidase component of the HslVU protease): involved in, IEA; IBA
- prc (tail-specific protease): acts upstream of or within, IDA PMID:8520476
- sspB (ClpXP protease specificity-enhancing factor): involved in, IMP PMID:14536075

Genes annotated directly: involved in, IBA (5):
- clpX (ATP-dependent Clp protease ATP-binding subunit ClpX)
- hslU (ATPase component of the HslVU protease)
- loiP (metalloprotease LoiP)
- bepA (beta-barrel assembly-enhancing protease)
- ycaL (periplasmic protease YcaL)

Genes annotated directly: involved in, IEA (4):
aat, clpS, ycbZ, lon

Further genes annotated to more specific terms (5):
clpA, clpP, degP, lapC, pth
